Organism: Macaca mulatta
Source: Gene Ontology annotations
Aspect: molecular function
Evidence codes: IBA biological aspect of ancestor; IEA electronic annotation

Genes annotated directly (1):
- TH: enables, IBA; IEA

GO term: tyrosine 3-monooxygenase activity
Catalysis of the reaction: L-tyrosine + tetrahydrobiopterin + O2 = 3,4-dihydroxy-L-phenylalanine + 4-alpha-hydroxytetrahydrobiopterin + H2O.
Identifier: GO:0004511
Synonyms: tyrosine 3-hydroxylase activity; tyrosine hydroxylase activity
Parent terms: is a oxidoreductase activity, acting on paired donors, with incorporation or reduction of molecular oxygen, reduced pteridine as one donor, and incorporation of one atom of oxygen
